# GOMF_PHOSPHATE_ION_BINDING

Organism: Mus musculus
Source: MSigDB 2026.2.Mm, GO molecular function

phosphate ion binding

Members (14):
- G6pc1 (glucose-6-phosphatase catalytic subunit 1)
- Ptprf (protein tyrosine phosphatase receptor type F)
- Nceh1 (neutral cholesterol ester hydrolase 1)
- Pnp2 (purine-nucleoside phosphorylase 2)
- Rela (Rela proto-oncogene, NFKB subunit)
- Stat5a (signal transducer and activator of transcription 5A)
- Gng12 (guanine nucleotide binding protein (G protein), gamma 12)
- Slc34a2 (solute carrier family 34 (sodium phosphate), member 2)
- Gm45837
- Pnp (purine-nucleoside phosphorylase)
- Otc (ornithine transcarbamylase)
- Mthfd2 (methylenetetrahydrofolate dehydrogenase (NAD+ dependent), methenyltetrahydrofolate cyclohydrolase)
- Rph3a (rabphilin 3A)
- Sh2b3 (SH2B adaptor protein 3)

Exact source: GO:0042301
